# Sodium

Organism: Homo sapiens
Source: Harmonizome dataset CTD Gene-Chemical Interactions
Set type: chemical
Association: gene-chemical associations by manual literature curation
Measurement: association by literature curation

Genes (73):
NPR1 FGF7 SCT KLK1 EDN1 TRPC6 SLC6A11 SLC8A1 CP SLC17A7 POMC SLC9A1 GH1 SLC4A1 SCN10A KCNK1 SLC4A4 FGF23 SCN11A CYP11B2 SLC9B2 SLC28A2 SCNN1A PPARG TRPV1
TRPV4 SCN3A ATP1A1 SLC34A3 SLC18A1 PTGS2 CCL2 BDKRB1 SLC9A2 SCN9A SLC20A2 SCN1B NOS3 ALB TRPM4 SLC5A6 SCNN1D SLC28A1 NOS1 VDR CACNA1E SLC12A1 SCN2B CFTR KCNH2
COL1A2 CXCL9 SLC5A8 ADRB2 AGT SLC5A1 SCN5A SCN8A IGF1 SOD2 SLC13A4 SLC9A3 SCN2A SCNN1B SLC20A1 SLC9A7 REN RAMP1 HIF1A GRM1 EGR1 SCNN1G SCN3B

Link: http://ctdbase.org/detail.go?type=chem&acc=D012964
